RELA (RELA proto-oncogene, NF-kB subunit)
Homo sapiens, ChEA3 tissue library, breast

Content: genes co-expressed with the factor in samples of this tissue

Co-expressed genes (300):
CDK9, AC023347.2, PGAM4P1, CNDP2, RP11-113D19.9, HM13, ACR, CCM2, PGAM1P12, KNCN, NAIF1, CACNB1, HOXB2, KIF1C, RP4-809F18.1, KRT19P3, VENTXP2, GAPDHP53, NOC2LP2, OR4G11P, RP11-266E8.2, IGHVIV-44-1, RP11-16P20.2, LL0XNC01-37G1.2, ARF1P1,
RP5-933K21.2, MC3R, KRT8P46, AC006355.3, RP11-882I15.1, GU182343.1, RP11-728L1.1, USP17L3, FAM166AP1, LRIT2, FAM47C, CTB-164L20.1, RP11-292K15.2, AL672296.1, TRIM51CP, REXO1L9P, CYMP, KRTAP22-1, TUBB4BP5, MPTX1, RP11-810F22.1, CH507-254M2.4, RPS27P5, RP11-1437A8.7, RP11-23E10.7,
RP11-476I15.5, RP11-383G10.1, RP11-589C21.1, RP11-562I5.1, RP11-702L6.1, SNX19P2, RP11-598O12.1, ZNF734P, IQCF2, TMEM105, RP1-278E11.3, ATP5MC1P7, OPN1LW, DNAJB8, OR5BC1P, OR5AN2P, RP11-959F10.4, AC130709.1, OR52Y1P, IL18RAP, RP11-583F24.6, CYP1D1P, RPL23AP73, DPRXP7, CDCA4P2,
COQ5, RP11-312A15.1, OR1R1, RP11-453N3.1, MTCYBP17, SALL1P1, RP11-15J23.1, RFC5P1, LIN28AP1, CHEK2P4, DPPA5, RP11-169E6.3, PKMP5, USP17L1, RP11-93B21.1, WDR82P1, RP11-551G24.3, RPSAP11, SLC25A6P6, PRAMEF28P, ZNF215, RP4-764D2.1, MTCO2P7, RP11-299H22.3, TRIM64C,
RP11-17M15.2, RP11-509P12.1, ODF1, COLGALT2, RP11-723O4.3, RP11-349A22.2, PTGER4P2, MTATP6P27, OR2U1P, RP11-322E11.1, DHX9P1, ASH2LP1, RPL7AP25, RP11-342M3.2, OR4F14P, CACNG3, CTD-2356P16.6, TRIM68, CTD-2195M15.1, EIF3KP2, RP5-884C9.3, RIPPLY1, RP11-506B6.5, CYP2D8P, RP11-467J12.3,
FAM163B, RPS26P30, RP5-1068B5.1, SLC9A3P3, RP11-40F6.1, CSNK1A1P1, DUTP7, RP3-412A9.15, CABYRP1, RPS19P6, RP11-119J18.1, KIF18BP1, RPL17P3, RP11-463H24.1, LDHAL6B, TFDP3, CTD-2535P7.2, NACAP5, TSPAN32, RPL36AP29, RP11-68E19.1, PGAM1P1, IGHV7-56, AC080125.1, KRT8P9,
RP11-45J1.1, OR4F16, OR4F29, RP5-926E3.1, RP11-696F10.1, RP11-177C12.4, LL22NC03-23C6.12, ALG1L8P, OR4D8P, RP11-321E2.11, TOMM22P6, TMCC2, OR7D4, RP11-77I22.4, FAM86C2P, RP11-392L5.2, OR4K8P, AC073551.1, OR2M4, AVPR2, OR1D3P, OR8J2, RP1-161N10.1, MTCO1P7, RP11-579D7.8,
OCA2, REXO1L12P, PRG2, OR11G2, IGKV1-37, RP4-738P11.4, CIAPIN1P, KRTAP6-3, RP4-800O15.3, AF013593.1, UBTFL5, IGSF22, OR13H1, MRPL15P1, RP11-77B22.1, ILF2P2, RP11-632K20.6, CEP89, AC097374.2, KB-1572G7.4, SHPK, RP11-466F5.9, KRT8P49, MTATP6P9, LILRA3,
RBM42, RP11-294C11.10, RP11-39C10.1, KSR1, ARHGAP44, KRT43P, XTBD1, IQSEC3, RP11-261C10.8, CTC-394G3.2, AC130464.1, RPL13P4, RP11-402G3.6, MRGPRD, CTD-2557P19.4, CH17-39B16.2, CAP2P1, RP11-96L14.8, CABYR, PRSS55, FAM181B, CES5A, FMO10P, PRDM8, CTA-714B7.4,
ACTN4P2, DNAH2, BEAN1, OR9K2, CDK2AP2P3, RPL17P1, BCRP5, GBP7, AC010677.5, RP11-274J2.1, IQCF4P, RP13-539F13.2, FAM86C1P, RPL5P25, DDO, RP11-364B6.2, OR2V2, AC132008.1, RP11-545M17.3, AC006499.1, PIEZO1P2, USP17L20, MRPS21P9, RP5-1189B24.1, GSTA8P,
IGKV1D-37, RPL7P44, TMEM115, OR52K1, RPS10P16, RP4-614C10.4, DEFB115, RP11-690D19.1, RHEBL1, OPCML, OR4A46P, RP11-159H10.1, MTCYBP20, RP11-530I17.2, RP11-441M10.1, PRR9, SCN11A, IL9R, RPSAP24, RPSAP60, AP000343.1, PSMB3P2, VSTM2B, ASTL, TNFRSF1B,
MESTP3, IL9RP4, MAPK7, MTCO2P9, CYP2W1, AC018696.1, GPR20, ZNF461, HTR7P1, RBPMSLP, FABP5P14, AC073869.2, OR4K3, RP4-669B10.6, CIMAP1A, OR6K2, EGR4, XRCC6P1, RP11-432M8.9, AC103563.6, FAM170A, LHFPL3, CYCSP29, PDCD1, NFASC
